Gene set: 17638893-SuppTable7
Species: Homo sapiens
Database: Harmonizome dataset GeneSigDB Published Gene Signatures
Study: PMID:17638893
Link: http://genesigdb.org/genesigdb/signaturedetail.jsp?signatureId=17638893-SuppTable7
Set type: PubMedID
Association: gene-PubMedID associations by PubMedID of publication reporting gene signature
Measurement: association by data aggregation

Genes (45):
- MRPL53 (mitochondrial ribosomal protein L53)
- MRPL51 (mitochondrial ribosomal protein L51)
- MRPL54 (mitochondrial ribosomal protein L54)
- MRPS21 (mitochondrial ribosomal protein S21)
- RPL26L1 (ribosomal protein L26 like 1)
- MRPL23 (mitochondrial ribosomal protein L23)
- MRRF (mitochondrial ribosome recycling factor)
- MRPL21 (mitochondrial ribosomal protein L21)
- RPL36A (ribosomal protein L36a)
- MRPS7 (mitochondrial ribosomal protein S7)
- MRPL37 (mitochondrial ribosomal protein L37)
- MRPL34 (mitochondrial ribosomal protein L34)
- MRPS11 (mitochondrial ribosomal protein S11)
- MRPL18 (mitochondrial ribosomal protein L18)
- MRPL27 (mitochondrial ribosomal protein L27)
- MRPS2 (mitochondrial ribosomal protein S2)
- MRPL41 (mitochondrial ribosomal protein L41)
- MRPS23 (mitochondrial ribosomal protein S23)
- RPLP1 (ribosomal protein lateral stalk subunit P1)
- MRPL28 (mitochondrial ribosomal protein L28)
- MRPL11 (mitochondrial ribosomal protein L11)
- RPS5 (ribosomal protein S5)
- MRPL55 (mitochondrial ribosomal protein L55)
- MRPL14 (mitochondrial ribosomal protein L14)
- SLC25A10 (solute carrier family 25 member 10)
- MRPS34 (mitochondrial ribosomal protein S34)
- RPL8 (ribosomal protein L8)
- MRPL4 (mitochondrial ribosomal protein L4)
- MRPL43 (mitochondrial ribosomal protein L43)
- MRPS24 (mitochondrial ribosomal protein S24)
- RPL36 (ribosomal protein L36)
- MRPS18A (mitochondrial ribosomal protein S18A)
- MRPL2 (mitochondrial ribosomal protein L2)
- RPS19BP1 (ribosomal protein S19 binding protein 1)
- MRPL52 (mitochondrial ribosomal protein L52)
- MRPS17 (mitochondrial ribosomal protein S17)
- MRPS33 (mitochondrial ribosomal protein S33)
- MRPS12 (mitochondrial ribosomal protein S12)
- MRPL30 (mitochondrial ribosomal protein L30)
- MRPS14 (mitochondrial ribosomal protein S14)
- MRPS15 (mitochondrial ribosomal protein S15)
- RPS11 (ribosomal protein S11)
- MRPL24 (mitochondrial ribosomal protein L24)
- MRPS16 (mitochondrial ribosomal protein S16)
- MRPS26 (mitochondrial ribosomal protein S26)
